# Common atrium

Organism: Homo sapiens
Source: DisGeNET, all sources
Class: Congenital Abnormality

Score 0.1 to 0.3 (10):
CDK8, EVC, GATA4, GATA6, GDF1, NR2F2, ZIC3, CRELD1, MMP21, EVC2

Score below 0.1, mostly text-mined (1):
- DHCR7 (7-dehydrocholesterol reductase)

UMLS: C0392482
